Phenotype: abnormal tail
Species: Xenopus tropicalis
Database: Xenbase phenotype annotations
Description: Abnormality of tail.
Identifier: XPO:0100726
Synonyms: abnormality of tail

Genes whose perturbation gives this phenotype (1):
- rapgef5 (Rap guanine nucleotide exchange factor 5): mRNA injection PMID:32986719
